Organism: Homo sapiens
Source: Harmonizome dataset HMDB Metabolites of Enzymes
Set type: metabolite
Association: protein-metabolite associations by manual literature curation
Measurement: association by literature curation

Genes (34):
LIPF, LIPG, CD36, LIPE, APOA1, PNLIP, CPT2, CEL, APOA5, P4HB, CPT1A, MOGAT1, SLC27A1, PNPLA4, MOGAT2, DGAT1, MTTP, DGAT2, CETP, PNLIPRP1, APOC3, APOE, APOB, MGLL, PNLIPRP2,
CPT1B, CES1, LIPA, PNPLA3, PLB1, APOA4, MOGAT3, LPL, LIPC

Gene set: TG(20:2n6/22:1(13Z)/20:4(5Z,8Z,11Z,14Z))
Link: http://www.hmdb.ca/metabolites/HMDB53435
